Factor: SNAPC2 (small nuclear RNA activating complex polypeptide 2)
Species: Homo sapiens
Database: GTRD 20.06
Method: at least one ChIP-seq meta-cluster of the factor in the promoter, -1000 to +100 bp from the transcription start site

Bound genes (16):
- AL137802.2
- BX284668.6
- CLASP1 (cytoplasmic linker associated protein 1)
- ERCC1 (ERCC excision repair 1, endonuclease non-catalytic subunit)
- MAF1 (MAF1 negative regulator of RNA polymerase III)
- POLDIP3 (DNA polymerase delta interacting protein 3)
- RNU1-1 (RNA, U1 small nuclear 1)
- RNU1-2 (RNA, U1 small nuclear 2)
- RNU12 (RNA, U12 small nuclear)
- RNU4-2 (RNA, U4 small nuclear 2)
- RNU4ATAC (RNA, U4atac small nuclear)
- RNU5E-1 (RNA, U5E small nuclear 1)
- RNU5E-6P (RNA, U5E small nuclear 6, pseudogene)
- RNU6-8 (RNA, U6 small nuclear 8)
- RNU6ATAC (RNA, U6atac small nuclear)
- Z93241.1
